Organism: Homo sapiens
Source: Enrichr library DepMap CRISPR GeneDependency CellLines 2023
Set type: genes whose CRISPR knockout reduces the fitness of a cancer cell line
Resource: https://depmap.org/

Genes (417):
AARS2, AASDHPPT, ABHD11, ACAD9, ADAT3, ADSS2, AHCYL1, AIFM1, ALDOC, ANAPC13, ANKRD49, ANKRD52, APC, ARID1A, ASH2L, ATAD5, ATIC, ATP5ME, ATP5MG, ATP5MGL, ATP5PF, ATXN10, AURKAIP1, B3GAT3, BAP1,
BARD1, BCS1L, BIRC2, BRD9, BRPF1, BTAF1, C18ORF21, C9orf78, CAB39, CACNB3, CAD, CAMLG, CBFB, CCNC, CCP110, CDC42SE1, CDIN1, CENPO, CENPP, CEP152, CEP55, CFDP1, CHCHD3, CHTF8, CIT,
CLK2, CNN2, CNOT11, CNOT2, COA3, COA5, COA6, COA7, COASY, COG4, COG5, COG7, COIL, COX10, COX11, COX15, COX16, COX18, COX19, COX4I1, COX5B, COX6B1, COX6C, CPOX, CRAMP1,
CTC1, CWC25, CXXC1, CYC1, DCP2, DDX1, DDX19A, DDX28, DHODH, DHX30, DICER1, DLD, DLST, DNAAF5, DNAJB6, DNLZ, DOLK, DPY30, DROSHA, E2F3, EARS2, ECSIT, EDC4, EED, EEFSEC,
EIF4E2, EIF5AL1, ELOF1, EP300, EXT1, EXT2, EXTL3, FAF2, FARS2, FASTKD5, FBLIM1, FGFR2, FLII, FOXA1, FOXRED1, FPGS, FRG2C, FZR1, G6PD, GADD45GIP1, GART, GATB, GCSH, GET1, GET4,
GFM1, GJA3, GLRX3, GLRX5, GOLGA8R, GOLT1B, GTF3C6, GTPBP10, GUCA2A, H2AC7, H2BC26, H2BC3, H4C9, HARS2, HEXIM1, HMGN1, HNRNPD, HSD17B10, HSD17B12, HSPA14, HUS1, IBA57, IDH3A, IMMT, IMPDH2,
INTS13, INTS14, INTS15, IPPK, ISCA1, ITGAV, KAT6A, KAT7, KDM8, KGD4, KIAA1143, KIF14, KMT2A, KPNA2, KRTAP10-9, KRTAP5-1, KRTAP5-3, LARS2, LCE1B, LCE4A, LGALS9B, LIAS, LIG1, LSM12, LYSMD1,
MAEA, MAPKAP1, MARCHF5, MBTPS2, MCMBP, MED10, MED19, MED23, MED24, MED7, METTL1, METTL17, MICOS10, MICOS13, MIMS1, MIOS, MIPEP, MPRIP, MRE11, MRM2, MRPL11, MRPL12, MRPL13, MRPL14, MRPL15,
MRPL16, MRPL17, MRPL18, MRPL19, MRPL20, MRPL22, MRPL23, MRPL24, MRPL28, MRPL3, MRPL40, MRPL46, MRPL47, MRPL50, MRPL51, MRPL54, MRPS15, MRPS17, MRPS18B, MRPS2, MRPS25, MRPS26, MRPS27, MRPS28, MRPS30,
MRPS31, MRPS33, MRPS35, MRPS6, MRPS7, MRPS9, MT2A, MTHFD1, MTO1, MYBL2, NAA35, NAMPT, NARS2, NASP, NDUFA1, NDUFA10, NDUFA13, NDUFA2, NDUFA6, NDUFA8, NDUFA9, NDUFAF3, NDUFAF4, NDUFAF5, NDUFAF7,
NDUFB11, NDUFB2, NDUFB4, NDUFB5, NDUFB6, NDUFB8, NDUFC1, NDUFS1, NDUFS2, NDUFS7, NDUFV1, NDUFV2, NFATC2IP, NIPBL, NOA1, NRDC, NSMCE1, NSMCE2, NSMCE4A, NSUN4, NUP58, NXT1, OR1D5, OR1E2, OR2M7,
OR6C6, ORC3, OST4, OTUD5, PARS2, PDCD6IP, PDE12, PET100, PET117, PFAS, PIGH, PIK3CA, PNISR, PNKP, POLG, POLG2, POLR1G, POLR2M, POT1, POU2AF3, POU2F1, POU2F3, PPA2, PPP6C, PRADC1,
PRAMEF18, PRB2, PRDM10, PRORP, PRPF39, PRUNE1, PSMG1, PSTK, PTCD1, PTRH2, QRSL1, RANBP1, RARS2, RASA4, RBM10, RBM33, RCC1L, REV3L, RICTOR, RNASEH2A, RNASEH2C, RNF168, RNF40, RPIA, RPRD1B,
RPRD2, RPUSD4, RTN4IP1, RTRAF, RTTN, SAMD4B, SAP130, SCAF4, SCO1, SDHA, SDHAF2, SDHB, SEC62, SEPHS2, SEPSECS, SETDB1, SFTA2, SHLD2, SINHCAF, SLC25A26, SLC2A1, SLC35B2, SLC39A10, SLC3A2, SLC7A1,
SLC7A5, SMARCA4, SMARCD1, SNRPA, SOX4, SOX9, SRD5A3, SSBP1, SSH2, STEEP1, SUCLA2, SUZ12, TACC3, TADA2A, TAF13, TCERG1, TDP2, TEDC1, TEDC2, TEFM, TFAP2B, THOC6, TMSB10, TNRC18, TOMM70,
TP73, TRIM61, TRIP6, TRMT61A, TRNAU1AP, TRUB2, TSEN34, TSFM, TTC14, TUBD1, TUBE1, TUFM, TWNK, UBAP2L, UBE2Q1, UBE3D, UBIAD1, UBR5, UMPS, UQCR10, UQCRB, UQCRQ, USE1, UTP14A, UXS1,
VEZT, WARS2, WBP4, WDR4, WDR59, XRCC2, XYLT2, YEATS2, ZC3H13, ZC3H3, ZFC3H1, ZFX, ZMIZ1, ZNF273, ZNF468, ZNHIT1, ZRANB2

Gene set: NCI-H1048
